microglia development
Danio rerio, Gene Ontology annotations

The process aimed at the progression of a microglial cell over time, from initial commitment of the cell to a specific fate, to the fully functional differentiated cell.

Identifier: GO:0014005
Synonyms: microglial cell development
Parent terms: is a glial cell development; is a myeloid cell development; part of microglia differentiation
Aspect: biological process
Evidence codes: IMP mutant phenotype; ISS sequence or structural similarity

Genes annotated directly (6):
- csf1ra (colony stimulating factor 1 receptor, a): acts upstream of or within, IMP PMID:33298459; IMP PMID:35713703
- csf1rb (colony stimulating factor 1 receptor, b): acts upstream of or within, IMP PMID:33298459
- nlrc3l (NLR family, CARD domain containing 3-like): acts upstream of or within, IMP PMID:24316075
- nrros (negative regulator of reactive oxygen species): involved in, ISS
- slc7a7 (solute carrier family 7 member 7): acts upstream of or within, IMP PMID:25959825
- sumf1 (sulfatase modifying factor 1): acts upstream of or within, IMP PMID:35721514
